Organism: Xenopus tropicalis
Source: Alliance of Genome Resources disease annotations
Evidence codes: IEA electronic annotation

Associated genes (1):
- tp53bp2 (tumor protein p53 binding protein 2): implicated via orthology, IEA based on Trp53bp2 (Mmu)

Disease: chromosome 1q41-q42 deletion syndrome
A chromosomal deletion syndrome that has material basis in deletion of the chromosome 1q41-q42 region.
Identifier: DOID:0060412
Synonyms: 1q41-q42 microdeletion syndrome; 1q41q42 microdeletion syndrome
Parent terms: is a autosomal genetic disease; is a chromosomal deletion syndrome; is a holoprosencephaly
